Organism: Homo sapiens
Source: GeneSigDB
Tissue: Lymphoma
Study organism: Human
Platform: Incyte Genomics
Source paper: PMID 15297395, SuppTable21

Genes (278):
PTPRU, MPDZ, UGT1A1, PER3, SDC2, NOXA1, VILL, PIGR, TMPO, SERPINF2, LRRC23, ADCY7, ASS1, ASRGL1, EPHA2, PER2, SLC13A2, COL8A1, ARL4D, RHOBTB1, PZP, CNN1, IL1R1, GBP1, TRIM16,
RFX2, ZNF204P, CFTR, CLDN1, CACNB3, SERPINB6, DNAH9, EBNA1BP2, DPYD, SERPINB3, SLC26A4, PFN2, ALDH3A2, ERBB3, NUCB2, TPM4, RFX3, AXIN2, KLKB1, DPYSL3, SPAG6, SSBP4, RALB, SLC22A4, TUBB,
DNAL4, MTM1, ATPAF2, ASL, PNMA1, E2F3, PROS1, ZNF281, ZBTB14, ACYP1, C3, CCNA1, ANG, TNNT2, CD83, HSD17B2, MS4A6A, NALF2, NR1D1, ZFP91, UAP1, RAB4B, DNALI1, H2AZ1, ITGA7,
FOXJ1, CYP24A1, IK, SELENBP1, DGAT2, MYO1D, XPNPEP1, ALMS1, POP1, ACACB, EML1, PAX2, NEIL1, CAPN3, CES2, MUC5B, RAMP2, RRAD, CYP4F12, CHEK1, RAB21, TNFRSF9, NEIL2, INSR, ALDH1A1,
RARRES1, ABLIM1, PFDN4, RALA, LMO2, PEX10, AGR2, TCN1, CLMN, ZNF76, PAICS, FAM219B, CFB, TRIM2, MGLL, UBXN10, APOL1, MCM3AP, MUC1, ARFGEF3, CCND2, TGFBR3, TSPOAP1, ITGB4, GBE1,
EXT1, CEP170B, CYP2J2, MAD2L1, SYTL2, STAR, KCNS3, TF, ABCC6, ERO1B, ILF2, CLU, NDN, TOP2A, ALOX15, C4A, MAGED2, DYRK3, KLK10, BSCL2, CCN2, OXTR, TACSTD2, EMD, CAST,
SMARCD3, POR, CP, CES1, CEACAM6, HPS3, CPD, MID1, INHBB, M6PR, CTBP2, CDC16, PGM2L1, KLF4, SPAG8, MITF, BRAP, SLPI, VWA5A, MYD88, GSTA3, NPHP4, MDM2, C5AR1, BMP1,
FMOD, PMAIP1, GTF3C4, DLGAP5, CIB1, LMO7, S100P, PSCA, MEIS3, TFF3, BRD8, EFEMP2, LILRB5, GALNT4, PHYH, CEP126, STX6, TMPRSS2, CCNB1, CASP10, MAOA, ZNF135, STMN1, OSBPL5, CLDN10,
F3, EPS8, ALDH3B1, SH3BP1, VNN1, ELF3, CACNG3, CRIP2, EXO1, DHCR24, BCL6, KLK2, FZD7, DEFB1, OSBPL6, FMO2, NME5, SELENOP, SAA2, PTPRZ1, MAPKAPK5-AS1, INPP4B, KIF13B, DRC4, RBPMS,
AMY2B, HDC, NUMB, PAFAH2, SLC27A2, ENPP3, KRT7, GALE, CDK10, NEBL, ROM1, GALNS, APOD, CENPF, CDS1, CAP2, TOM1, CCNI, MCC, MMP10, ATIC, RNASE4, DDO, KIF14, DSTN,
PDE8B, MMP11, LTF, EZH1, PRKCZ, MBTPS1, CETN2, FKBP1B, SPIB, TLE2, RPGR, SLC6A4, MEIS1, AKAP9, SCNN1A, TSPAN1, IDS, ZNF230, TP53BP1, ENTPD1, WDFY2, ABT1, GALC, CD180, CLDN7,
ATP10B, RDH10, BCL3

Signature: Lymphoma_Sriuranpong04_373genes
Supplemental Table 2. List of genes differentially expressed in normal nasopharyngeal epithelium (N) and carcinoma (T).
